arginines
Homo sapiens, Harmonizome dataset GeneRIF Biological Term Annotations

Set type: biological term
Association: gene-biological term associations from literature-supported statements describing functions of genes
Measurement: association by literature curation

Genes (8):
- MDC1 (mediator of DNA damage checkpoint 1)
- HVCN1 (hydrogen voltage gated channel 1)
- RPS19 (ribosomal protein S19)
- SRSF1 (serine and arginine rich splicing factor 1)
- RFX5 (regulatory factor X5)
- ABCB1 (ATP binding cassette subfamily B member 1)
- KCND3 (potassium voltage-gated channel subfamily D member 3)
- BRCA1 (BRCA1 DNA repair associated)
